DMRT/protein doublesex/protein male abnormal 3
Homo sapiens, Harmonizome dataset InterPro Predicted Protein Domain Annotations

Link: https://www.ebi.ac.uk/interpro/entry/IPR026607
Set type: protein domain
Association: protein-protein domain associations by sequence similarity to domain signatures
Measurement: association by computational motif search

Genes (8):
- DMRT1 (doublesex and mab-3 related transcription factor 1)
- DMRT2 (doublesex and mab-3 related transcription factor 2)
- DMRT3 (doublesex and mab-3 related transcription factor 3)
- DMRTA1 (DMRT like family A1)
- DMRTA2 (DMRT like family A2)
- DMRTB1 (DMRT like family B with proline rich C-terminal 1)
- DMRTC1 (DMRT like family C1)
- DMRTC2 (DMRT like family C2)
